Organism: Homo sapiens
Source: Harmonizome dataset PFOCR Pathway Figure Associations 2023
Set type: pathway

Genes (15):
- HES3 (hes family bHLH transcription factor 3)
- NUMBL (NUMB like endocytic adaptor protein)
- NOTCH2 (notch receptor 2)
- APC (APC regulator of Wnt signaling pathway)
- RFNG (RFNG O-fucosylpeptide 3-beta-N-acetylglucosaminyltransferase)
- MAML1 (mastermind like transcriptional coactivator 1)
- HEY2 (hes related family bHLH transcription factor with YRPW motif 2)
- HES7 (hes family bHLH transcription factor 7)
- NUMB (NUMB endocytic adaptor protein)
- NOTCH4 (notch receptor 4)
- HEYL (hes related family bHLH transcription factor with YRPW motif like)
- NOTCH3 (notch receptor 3)
- LFNG (LFNG O-fucosylpeptide 3-beta-N-acetylglucosaminyltransferase)
- HES5 (hes family bHLH transcription factor 5)
- MFNG (MFNG O-fucosylpeptide 3-beta-N-acetylglucosaminyltransferase)

Set: PMC3060910__F1
Notch-2 Gene Is Regulated by Wnt Signaling in Cultured Colorectal Cancer Cells (Pathway Figure Optical Character Recognition, )
Study: PMC3060910
Link: https://pfocr.wikipathways.org/figures/PMC3060910__F1.html
